basolateral part of cell
Homo sapiens, Gene Ontology annotations

The region of a cell situated by the cell sides which interface adjacent cells and near the base. Often used in reference to animal polarized epithelial cells.

Identifier: GO:1990794
Parent terms: is a cellular anatomical structure; part of basal part of cell; part of lateral part of cell
Aspect: cellular component
Evidence codes: IEA electronic annotation

Genes annotated directly (2):
- KCNE3 (potassium voltage-gated channel subfamily E regulatory subunit 3): is active in, IEA
- KCNQ1 (potassium voltage-gated channel subfamily Q member 1): is active in, IEA
